Gene list: MAGOH
Species: Homo sapiens
Database: Harmonizome dataset Pathway Commons Protein-Protein Interactions
Description: mago-nashi homolog, proliferation-associated (Drosophila). Drosophila that have mutations in their mago nashi (grandchildless) gene produce progeny with defects in germplasm assembly and germline development. This gene encodes the mammalian mago nashi homolog. In mammals, mRNA expression is not limited to the germ plasm, but is expressed ubiquitously in adult tissues and can be induced by serum stimulation of quiescent fibroblasts. [provided by RefSeq, Jul 2008] (NCBI Entrez Gene Database, 4116)
Link: http://www.ncbi.nlm.nih.gov/gene/4116
Set type: interacting protein
Association: protein-protein associations from low-throughput or high-throughput protein-protein interaction data
Measurement: association by data aggregation

Genes (367):
CCNT1, BANF1, AQR, HNRNPH2, DBN1, MYH9, THRAP3, PPIE, MAX, RBM14, EIF6, CELF2, LAGE3, JAK1, OGT, DDX46, CSNK1A1, GH1, TENT4A, PTBP1, PPIG, PRMT5, PUF60, SUPT16H, H4C6,
TARDBP, PHF5A, SPIN1, ENKD1, RPL13A, CROCC, HSPA8, RAE1, TPR, BLM, BCLAF1, TMTC2, PRPF19, WDR77, H1-4, H1-2, SRPK1, SETX, ERH, TRA2B, SRSF2, ACTB, RNPS1, PCBP1, ZC3H14,
RUVBL1, SRSF7, IQGAP3, CTNNA1, PLEC, TCF20, TMEM33, SRSF4, TRIM33, HNRNPC, MYC, GIPC1, RB1CC1, SRRM2, DIDO1, ALYREF, ERI2, SCAF1, MATR3, CRNKL1, DDX39B, SNRPD2, UPF3A, SPIN2A, PFKFB3,
KRT1, TRIM21, HIRA, NUP155, UNC45A, PRP4K, FRG1, NOL8, HSPA9, HNRNPUL1, SNRPD1, NUP205, SF3B3, PRPF8, RPS9, CWC15, DDX39A, HNRNPK, RPS6, SCN3A, NUP42, XAB2, DIAPH3, HNRNPA1, TSN,
HNRNPH1, UBC, EEF1A1, PDCD7, HNRNPM, NUP160, DYNLL2, KRT2, BCAS2, NUDT21, H2AC1, EIF4A3, POLR2E, CDC14A, RNPC3, CAPZB, RUVBL2, SACS, RPL21, HSD17B4, MYH2, NUP85, RAN, MSH6, UPF3B,
LRRFIP2, NUP62, CTNNB1, SRSF1, VIPAS39, BOLA2, CAMSAP2, ZC3H13, HNRNPU, CNBP, CAPZA1, H2AC7, ACIN1, SACK1H, PUM1, RPL4, RBM10, RPL26, EZH2, ADGRV1, NUP50, NUP107, POLDIP3, NUP35, NUP188,
SRSF12, RBBP6, MAGOHB, SRSF8, XRCC6, XRCC5, YTHDC1, U2AF2, RPL24, SON, YBX1, HLTF, UPF1, SMG7, POM121, HSP90AA1, POTEJ, PYM1, GRIA4, CPSF6, ZMAT5, CSNK1D, DOCK4, KRT5, HNRNPF,
PRPF3, LUC7L, NUP210, RPL19, GSK3B, MYH10, RPS8, SNRNP48, ZC3H11A, RPL28, U2AF1, MYBBP1A, CDK17, AXIN1, RPL7A, NUP214, PABPC1, DDX17, PABPC4, XPC, SRPK3, SRSF3, NUP88, PNN, SUGP2,
SMG1, EIF4B, TJP2, MAP2, RPS24, RPL8, FMR1, APC, RPL26L1, SPTBN1, KRT14, RBM8A, RBMS1, EEF2, RALY, CSNK1E, ARHGEF17, AAAS, DDX21, NXF1, LUC7L3, KRT10, RANBP2, NUP58, FLII,
SPTAN1, SF3B2, IQCB1, SACK1D, KRT19, SRPK2, SMG8, SNRPC, SRSF6, VPS33B, RPL10, HNF4A, RPL7, HSPB1, SAP18, EPB41L3, PTBP3, SEH1L, PIMREG, LARS1, HMMR, RPL15, SNRNP70, SUZ12, MOB2,
CAMSAP3, SRRM1, ILF3, YBX3, ALMS1, DGCR8, DHX15, DDX3X, BBS9, NARF, CWC22, HNRNPL, SRSF5, SNRPD3, CDC40, SLC25A5, NUP54, PINX1, SNW1, ARHGEF2, TAF15, NUP37, DROSHA, SNRNP40, HSPA1B,
CLASP2, UPF2, LUC7L2, RBM39, NUP93, CCDC9, CORO1A, KRT16, DDX50, NME2, YWHAQ, STK38, TRA2A, NUP98, RPL3, EIF4G2, RPS2, FASN, SNRPA, RPL6, SF3A1, CDC42EP1, C1orf35, CCDC77, TTI1,
PTBP2, SRSF10, CLNS1A, HERC1, TUBA1B, CELF1, NUP43, CDC5L, XIRP1, RPS11, CASC3, RBM4, PCMTD2, PRMT1, RPL13, HNRNPCL1, ACTC1, MAP1B, SNRNP200, RIOK1, SMG9, PPIH, SRSF9, PCM1, PGAM5,
FBL, RPL27A, DHX8, STIP1, RBM22, RPS3, H3-4, ELAVL1, KLHL40, SNRPB, CHTOP, SF3B1, RPL17, AIMP2, FAM110B, NOP2, VIM, RBMX, BMI1, SCYL2, STK38L, NUP153, RPL18, IPO13, RNF2,
UBE2E3, ILF2, TEX15, KRT9, NUP133, PRDX1, RRP36, BACH1, YWHAG, EFTUD2, CLASRP, PPM1B, YWHAH, OTUD4, H2BC7, FYTTD1, PLRG1
